# Npas3 (neuronal PAS domain protein 3) (part 1 of 2)

Organism: Mus musculus
Source: TFLink, small- and large-scale evidence

Targets (5046):
Nol8 Wdr62 Fgd4 Bend5 Cep152 Mtmr4 Smyd2 Farsb Dnajc25 Calu Auh Focad Rrp15 Tuba1b Atoh1 Adam17 Socs6 Pcsk2 Snx5 Ano10 Arglu1 Dbp Pex5 Clptm1l Paqr6
Psmf1 Tet3 Dip2c Smg9 Rpp38 Rad17 Gpr107 Senp2 Rasgrp3 Pbdc1 Hspb6 Supt7l Agrp Metrnl Trappc9 Cog7 Ubap2l Mvk Zic1 Mak16 Arfgap2 Psmd13 Cct4 Rps3a1 Gpm6b
Mtcl1 Rab27a Mmgt1 Pak2 Vezt Phf19 Mapk11 Cfap298 Gatc Abhd17b Pdk2 BC051142 Osbp Cd9 Txnip Cacnb2 Nsa2 Prr3 Golga7 Praf2 Eif3i Zfp473 Acly Map3k1 Hars2
Atg9a Rabepk Hsp90b1 Taok3 Ddb2 Snrpa1 Gcnt2 Sgk1 Pclo Prmt5 Zfp536 Ranbp9 Rnf167 Dram2 Ndc1 Aurkaip1 Nelfb Dph5 Srpra Shroom2 Dbf4 Ncapg Gchfr Trps1 Pbrm1
Wee1 Ptdss2 Cers2 Nptxr Erg28 Tesk1 Zmym6 Gtpbp6 Ssr1 Dag1 Smarce1 Frs2 Csnk2a2 Pih1d2 Bpifb5 Mnt Guf1 Cadm1 Thumpd1 Tmem59 Hcn3 Orc3 Abcd2 Myo1b Glo1
Chac2 Timm10b Alg9 Sgo2 Rpl10 Zbtb25 Gm19426 Stc2 Hgsnat H2ac11 Hs6st2 H3c1 Wrnip1 BC049762 Trim2 Ptp4a2 Spast Dctn1 Slc25a53 Yju2 Hspa1b Ruvbl2 Pgk1 Abcf2 Hira
Uqcrq Tdp1 Lrp8 Med17 Ssr3 Mospd3 Gba2 Nudt5 Rfx4 Blzf1 Cwf19l1 Rnf11 Park7 Rmdn1 Zfp94 Map1lc3b Fyn Natd1 Rasl11a Fam124a Tbc1d10c Fam120b Mcm3 Ube2t Cmss1
Ddx18 Abi2 Itpr1 Sec61bl Tppp3 Poll Cbx7 Jarid2 Sh2d6 Ubiad1 Gtf2h3 Cflar Fam193a Maml3 Rps6kb1 Spout1 Tmem87a H13 Ccin Gpank1 Nkapd1 Bcar3 Sgpl1 Steap1 Kif1b
Ap1ar Zfp248 Frmd4a Fbxl9 Acox3 Yipf3 Gbe1 Celf1 Sav1 Serpinh1 Pcbp3 Aph1a Gm20503 Tmed10 Fbxo43 Sdf4 Litaf Gzf1 Rps19bp1 Trmu Mosmo Angel1 Prpf8 Lyrm2 Zbtb1
Axin1 Zfp106 Dcun1d1 Cnpy3 Psmb7 Mageh1 Fzd3 Rnf32 Aco2 Prdx5 Frs3 Chmp3 Zswim8 Plekhb1 Cadps2 Gins2 Rprd2 Nbn Tpmt Gorasp2 Ro60 Bod1l Lzic Mob4 Slc1a2
Txndc9 Ccdc85b Araf Hs3st5 Irgq Zfp146 Tcea1 Capn10 Sinhcaf Plcxd2 C1qbp Clcn5 Knop1 Miga1 Rcn1 Erc1 Kdm1a Khnyn Tm7sf2 Tpgs1 Ap2b1 Ubxn4 Ppargc1a Ltbp4 Ldhb
Prpf40b Gabarapl2 Sh3bp5l Tsku Map2 Ak3 Prdm6 Clk4 Hpcal1 Ubn2 Lrrtm2 Dad1 Irak2 Amdhd1 Anxa6 Znhit6 Baz2b Snx24 Ndnf Fiz1 Wbp1 Lrrc42 Dock4 Fkbp5 Phf12
Phc2 Snx8 Ring1 Fancc Mipep Pygb Smn1 Itpk1 Igf2bp2 Ppp1r8 Dnajb2 Casc3 Imp4 Dynll1 Bahcc1 Rpl10a Hspa14 Pitpna Adipor1 Sec11a Shd Ssh1 Itgb3bp Alg11 Zmynd11
Cry1 Srcin1 Kdelr3 Zfp593 Cdkn1b Dcakd Zfp280b Homer3 Tmem64 Gnpnat1 Rragc Hddc3 Edem2 B3galt4 Rai1 Nqo2 Arpc3 Fam114a1 Atrn Reep6 Arf4 Bicc1 Zfp513 Apoc1 Cpsf4l
Mplkip Slc41a1 Map2k6 Enox1 Fam76a Lyst Ptbp3 Ntmt1 Wdcp Ubr7 Isg20l2 Map3k10 Napepld Adam22 Fnip1 Gng7 Usp34 Cipc Zdhhc21 Taldo1 Ewsr1 Aggf1 Grpel2 Gpr37l1 Brwd3
Adck2 Mast4 Crcp Klhl22 Pds5a Ing1 Rrp36 Aurka E130114P18Rik Lrp12 Atp2b4 Nemp2 Men1 Dcaf15 Nsun6 4930503L19Rik Usp53 Sphk2 Dglucy Spryd4 Rbm25 Rpl22l1 Fam78a Etv4 Rps6ka6
Ppme1 Insig1 Mbd3 Pigv Lrfn1 Kifc5b Cep70 Ppp1r13l S1pr2 Ckap4 Pxn Btbd1 Pxylp1 Lrrc56 Raph1 Cnnm3 Gpn3 Cntnap1 Nop14 Pot1b Kdsr Nt5c2 Mapk7 Tamm41 Asphd1
Poli Ush1g Eif2b3 Rtraf Dele1 Klhl2 Eefsec Fbxo46 Ints14 Dhrs1 Tmem248 Qdpr Tex264 Amz1 Maff Commd1b Zkscan8 Cs Sptssa Ebpl Polr3b Dnajc2 Gpsm1 Nup58 Scarb1
Kifc3 Itga6 Hs3st3b1 Slc35e1 Etfa Mpzl1 Cklf Pip4p1 Usp22 Lmna Vgf Zfp354b Cops3 Gaa Kat8 Mapda Fam90a1b Aasdh Cpox Rarg Clk2 Trip4 Pin1 Tmem229b Ldha
Sf3a3 Myh13 Trip13 Glis1 Mus81 Arl8b Ank2 Mast1 Ppil3 Hes1 Cenpa Mt3 Pgbd5 Naglu Prima1 Afdn Traf3 Arfgef2 Ino80 Map7d2 Mtx2 Dennd6a Etv5 Pom121 Tmem97
Hemk2 Sypl1 Zfp511 Clns1a Cdk2ap2 Yipf5 Psmd2 Asf1a Zfp292 Ryk Pdcd2l Wdr44 Gdpd2 Snrpa Zfp689 Wdpcp Cdk5rap3 2900026A02Rik Fam168b Prkd3 Yif1a Thumpd3 Letm1 Pik3r1 Exd2
Txnl4a Tomm20 Sptbn4 G6pdx Cfap61 Ankrd13b Col16a1 Cyp1b1 Rad23b Snx12 Tiparp Ccar1 Tshz3 Galnt11 Stox2 Ganab Ndufs1 Cdk5r2 Exosc4 Tstd1 Pan3 Ndc80 Camta2 Fpgt Usf3
Aplp2 Tnrc6c Ciart Dennd5a Mims1 Abl2 Fam161b Tube1 Riox2 Odad3 Aamdc Gclm Nfkbiz Tubb6 Ltv1 Slc7a6os Tm7sf3 Rita1 Ttc23 Chkb Fam216a Cpsf3 Cryz Gorasp1 Lamtor4
Abcd3 Plaa Snrnp70 Golga4 Smurf2 Cbx6 Ltn1 Cmpk1 Tsn Aasdhppt 4930553M12Rik Entpd6 Gas2l3 Gadd45g Kank4 Ubl3 Fastkd3 Mif Enkd1 Ube2o Rtn4r Pip5k1c Mfap3l Tbc1d23 Myrip
Cited2 Tmem39b Gsn Ttyh2 Bmp2k Mmgt2 Pi4k2a Zfp1008 Klf9 Casd1 Mlx Tmem131l Heatr5b Nr6a1 Smim14 Smim11 Sar1b Ccdc9 Dlgap4 Rfc4 Entrep3 Cenps Pdia3 Jmjd1c Snx3
Pex10 Spsb3 Adnp Trim7 Nos1ap Nrf1 Tial1 Rpl3 Aida Snx13 Bmal1 Ebf4 Cox20 Tlcd2 Rad18 Fstl5 Mov10 Hinfp Txnl1 Ttc41 Bcl2 Kif18a Tstd2 Klf4 Got1
Zfp1003 Adk Fdft1 Gldc Zfp251 Hbs1l Plscr3 Nabp1 Atg14 Ppp4r4 Bbof1 Lrp10 Ddx49 Blcap Gatd1 Rbm15 Sh3pxd2b Ap3b1 Map4k5 Zxdc N4bp2 Neurog1 Cops4 Cdh2 S100b
Unc50 Resf1 Ids Mchr1 Pafah2 Immt Psmd1 Atp6v0c Crtc2 Cdc42ep4 Ptpa Aimp1 Mxi1 Rmnd5a Plxnd1 Sys1 Syvn1 Mfap3 Chaf1b Nmd3 Dnajc15 Nsd3 Emsy Nxt1 Snx21
Trmt5 Hes6 Mybbp1a Marchf4 Wdr5 Sar1a Hrc Spcs1 Uqcc6 Cycs Anapc7 Maged1 Trp53rkb Hectd2 Gon7 Rtcb Brsk1 Apba1 Srfbp1 Cdk8 Ncald Tpst2 Bicd1 Cnih4 Vdac3
Slx4 Hsd17b10 Ivns1abp Zfp87 Polr1a Gas7 Atad2b Vpreb1a Arid4a Necap1 Sppl2b Get4 Uri1 Tax1bp1 Trappc6b Ccdc126 Actr8 Cracdl Dusp28 Gm21981 Cnot9 Dnajc5 Map6 Tmem167b Tada2a
Gatad1 Chmp4b Fntb Rcbtb1 Zdhhc17 Vdac2 Sdcbp Ube2v2 Nup93 Polb Rbm7 Sertad2 Celsr3 Kcnn2 Rb1 Vps13b Pheta1 Rsbn1 Hnrnpr Noct Fam169a Lmnb2 Mrpl15 Ddx24 Kcnb1
Ddx42 Cd63 Vrk1 Tmem270 Asxl2 Chd1l Mtln H2ac22 Atg4c Srgap2 Cmip Drc3 Ppp1r3c Camk1d Zfp664 Rbl2 Tnip1 Kctd9 Map3k12 Paip2b Bmpr1a Mettl13 Gdpd5 Pcdh17 Cdk5rap2
Abcc4 Agpat3 Selenoh Fam43a Map4k4 Spidr Tasor2 Abcc10 Dhx35 Lig1 Tspan31 Smo Hacl2 Porcn Slc25a12 Flcn Lysmd3 Fam13a Cbarp Plekha4 Fchsd2 Fam234a Agap1 Fnip2 Cdca3
Marchf8 Ttpa Plcg1 Rtca Hnrnpa3 Gtf2e2 Chrna7 Rassf8 Xab2 Bcl11a Slc25a45 Ppfia3 Zscan26 Parp2 Gsta5 Ccno Idnk Fos Commd7 2010109A12Rik Ece2 Golga3 H2ac25 Idh3b Ap3s2
Map9 Armc8 H2ac8 Hexb Slc33a2 Msl2 Stk40 Wdr91 Mtcl2 Zfp236 Uap1 Mtmr3 Ttc39a Tob2 Smcr8 Ubash3b Dcaf10 Coa5 Pnrc2 Gnb1l Rnpc3 Ttc21b Terf2 Cecr2 Maf
Smad2 Pik3ca Robo2 Ficd Ctcf Dennd1a Rpl34 Mpp3 Rap1gds1 Snx29 Dcbld1 Pccb Rpl27a Ugp2 Rexo2 Bin3 Pias2 Stag3 Rgs16 Sec22a Plekhm3 Agbl3 H3c2 Gnaq Rab39a
Slc1a3 Eif3j1 Gpatch4 Cyp4f40 Tbl3 Armc7 Mtcp1 Cdh24 Isoc2a Mcf2 Cep63 Topbp1 Chd6 Tfam Zfp27 Eif2b5 Klhl18 Ptrh1 Haus4 Baz1a M6pr Tubgcp3 Ino80b Rasal1 Aldh2
Tenm3 1810062G17Rik Dcp1a Zbtb43 Zdhhc7 Fdps Gpaa1 Slc35b1 4930408O17Rik Ahsa2 Nif3l1 Rnf181 Tmem205 Rptor Fhl1 Ramp2 Rhog Lin9 Dgkz Tubb5 Mtss1 Sox5 C1galt1c1 Gabarapl1 Kiaa0100
Mapk6 Nsun2 Pofut2 Commd6 Htr3a Pus1 Tbc1d1 Mcph1 Zzz3 Ndufb7 Nbas Usp32 Lsm4 Efhb Poc5 Polr2d Rassf1 Tcn2 Zkscan2 Rad9b Senp1 Fam8a1 Sirpa Aste1 Xtbd1
Sod1 Kdm4d Rtl5 Mterf2 Yipf2 Klhl28 Gan Dtl Polr2a Ubp1 Ppp2r3a Mprip Slc25a32 Dnajb6 Rdx Zzef1 Lurap1 Tmem179b Irf2bp1 Nt5m Hnrnpu Fam229b Pcyt2 Cox18 Itsn2
Aagab Pold4 H2ac4 Thnsl2 Yeats2 Egf Pcx Nckap5 Insig2 Ccdc191 Chst3 Aarsd1 Slc35a3 Bub1 Mtmr10 Ube2v1 Dhx8 Mgarp Ferry3 Gen1 Cln5 Kcnj16 Nphp3 Mib1 Glis2
Mtrr Map3k2 Dusp18 Tbc1d19 Rnf126 Inka1 Sacs Phka1 Rhebl1 Ccdc28b Eif2s1 Ywhaq Hibch Ice2 Zfp518b Aifm1 Dph6 Tmem108 Timp4 Rnf20 Arsa Mybl2 Adat3 Prr12 Elp2
Pgd Zng1 Rad51ap1 Gmpr2 Airim Zfp871 Pfn4 Mast3 Fastk Ikzf2 Sec24d Brinp3 Kcnh6 Epha7 Gpd1 Tubg1 Gng5 Flg2 Trmt112 Wdr53 Ubxn2b Cxxc5 Rpl27 P2rx7 Onecut2
Depdc1b Mecp2 Dab2 Tbc1d10a Epb41l2 Pgm2l1 Clasrp H2aj Abt1 Plk3 Tmem218 Epg5 Dync1i2 Katnb1 Hmbs Srrt Sec61g Heatr6 Pet100 Scoc Trmt2a Hmgxb3 Oxct1 Tufm Tfrc
Cep170 Lsm6 Nme4 Vps26c Atp5f1b Ghrh Mycn Coro2b H6pd Tcf19 Zmynd12 Ola1 Hspbap1 Lsm1 Ogfr Ube2q1 Ubac1 Rhpn2 Dennd4b Zmym1 Copg2 Otop2 Mcmbp Per3 Sipa1l1
Oaf Eci2 Pip5k1b Fgf20 Nosip Asl Hsp90ab1 Chrna4 Nadk2 Tigd5 Aspscr1 Bcl9l Acox1 Gpr137c Bax Sp9 Eloc Ppa1 Setbp1 Zfp516 Tmed2 Smim29 Nop9 Atosa Calr4
Mef2a Retreg3 Csde1 Fam53b Utp14b Cyb5b Naa20 Zcrb1 Vps25 Abcf1 Glce Polr1b Orai2 Smim12 Gad1 Fbxw8 Lap3 Pmf1 Wasl Mphosph10 Glmn Slc38a6 Ybx1 Rsf1 Wnt4
Cog3 Hnrnpdl Cyp2u1 Six4 Cnot8 Dap3 Slitrk5 Fkbp7 Uqcc5 Actl6a Lzts3 Zfp809 Itfg1 Ildr2 Zfp160 Dll1 Nudt8 Casp8ap2 Sh3glb1 Ttc16 Snrpf Rpap2 Ska2 Slc35g1 Vps13a
Ankrd24 Ccnyl1 Plekha3 Syngr1 Mettl18 Bfsp2 Cebpz Ramacl Stard5 Abr Atxn1 Ripk2 Mapkbp1 Pim2 Apaf1 Ripor1 Stip1 Pwwp2b Ipo8 Gm29609 Zfp444 Rcbtb2 Zc3h12c Col5a1 Siah2
Nfe2l2 Tspan4 Triap1 Smarcd2 Setd5 Per1 Gm26620 Ppfia1 Ncln Tnfrsf19 Tpx2 Atp1a1 Oaz1 Clp1 Fbxo5 Ctsl Ppm1a Hars1 Glis3 Mad2l2 Tmem267 Abhd10 Rabep2 Dcph1 Itga2b
Ggcx Srsf9 Hras Bpnt2 Gata2 Senp3 Rpia Hsph1 Il11ra1 Sgms1 Lasp1 Cyp4f13 Ing2 Usp38 Znhit1 Hbegf Zfp60 Atp6ap1 Atf3 Eef1akmt4 Faap100 Mier2 Atl2 Mafk Rnf157
Alg2 Usf1 Tcf7l2 Abcc1 Tmem176a Lbr Glrb Ccdc71 Brcc3 Rps27 Ccdc88c Impdh2 Igdcc3 Akap10 Wipi1 Laptm4a Ggnbp1 Msi1 Ifngr1 Zfp777 Iqsec1 Hs6st1 Nolc1 Junb Zfp318
Cerkl Asb6 Racgap1 Smu1 Coq8a Actb Phkg2 Sh3d19 Commd2 Slc41a2 Mcm8 Abcb6 Fam222b Cers6 Nuak1 Xpa Tapbp Mafg Pdpr Aldh16a1 Mettl25 Otoa H2ac13 Foxp1 Zpr1
Kpnb1 Nav1 Pde10a Spty2d1 Ccdc61 Slc1a4 Ankrd39 Eef1b2 Mtf1 Rmi1 Gm3625 Asah1 Gsto1 Scaf11 Prkcsh Catsper2 Lamtor1 Rmnd1 Srsf4 Zfp719 Ubqln2 Tbx15 Cap1 Lpin1 Fundc1
Spdya Cdc42se1 Bltp1 Slc4a7 Uap1l1 Hoxd4 Ehmt2 Qtman Ralgapa2 Epb41l5 Dixdc1 Gnb4 Dock8 Zfp85 Gdf6 Ldb1 Dync2h1 Prkar2a Ddx54 Uhrf1 Khdrbs2 Trim37 Cdc37l1 Zdhhc6 Mast2
Nfe2l1 Ribc1 Nhp2 Zbtb20 Pabpc4 Cdca5 Exoc8 Tspyl2 Bpgm Tcte2 Lhfpl6 Abcd1 En1 Rab6b Utp11 Lrrc59 Rab3c Stox1 Dnajb5 Atp5mc2 Kdelr2 Gpc6 Rabggtb Qrich1 Vps4a
Ttc13 Lef1 Wnt7a Dchs2 Fbxo25 Lmcd1 Tmem223 Hus1 Nme7 Senp8 Rab18 Grhpr Ruvbl1 Ercc8 Lrrc24 Ccndbp1 Tcta Cnot11 Brca1 Fcsk Zmiz2 Ifnar1 Kdm7a Spg11 Rragd
Wipf1 Rnmt Hk1 Pheta2 Zfp384 Smc3 Ttpal Ift52 Skil Acsl6 Slc11a2 Pih1d1 Pam16 Saxo6 Gm26965 Kcnj2 Prpf3 Slc35f3 Anp32a Eif5 Ift88 Ube2ql1 Pwwp2a Smg5 Ppa2
Adh5 Arhgef26 Wdr25 Cib1 Ddx39a Cenpt Zfas1 Dguok Txndc16 Lman2 Ntng2 Prkci Eef1akmt3 Hoga1 Samd15 Gpatch11 Creb1 Mindy1 Recql4 Rpl31 Gm12258 Adcy6 Unkl Sorcs1 Cope
Aebp2 Eif3c Gmds Ephb6 Nup54 Naga Ralgps2 Ppfia2 Rgs19 Wdr37 B3galnt2 Tex30 Coxfa4 Ptk2 Myo10 Nfrkb Tra2b Prkar1a Ccdc59 Wipi2 Atxn7l2 Fam168a Kctd17 Ddx56 Thyn1
Cenpw Trak1 Ccnl1 Rnf43 Bmf P4ha2 Map2k5 Myl12a Runx2 Rnf7 Ak4 Lmod1 Hoxa4 Pik3ip1 Stam Efcab11 Yju2b Cald1 Csnk1g1 Mpc1 Wdr70 Exosc3 Asns Tom1l2 Actr2
Hmox1 Tent2 Dbn1 Sirt3 Daglb Dhx9 Ppie Trip11 Mdga2 Rabgap1 Sema4d Arrb1 Brox Whamm Cox16 Hdlbp Otud7b Rab6a Wdfy1 Coa8 Calm1 Lgals8 Sgms2 Ubtd1 Txlng
Relb Fstl3 Lcmt1 Stxbp4 BC024978 Tle3 Ano6 Btbd7 Proser3 Dgat2 Trio Spcs2 Psmc1 Hipk2 D630045J12Rik Cd37 Tmem204 Dolpp1 Ing5 Lrp11 Zscan21 Stx4a Kcnab2 Dnajc10 Atl3
Rpl7 Rttn Psmb4 Atp13a3 Rhbdl2 Tnfrsf9 Rhbdd3 Atg2a Tmem268 Chst2 Ap1b1 Elf2 Tk1 Hoxa2 Sos1 Zfp113 Dennd3 Apcdd1 Top2a Tigd2 Capn15 Rasal2 Dicer1 Tti2 Rasgef1b
Fcor Clcn3 Sapcd2 Lmo4 Ccdc30 Mllt11 Zc3h13 Pold2 Nde1 Fzd7 Ppcs Dock7 Krr1 Kpna6 Mex3c Gm11175 Sephs1 Tex261 Nol7 Zbtb21 Arhgef4 Kank1 Gfod1 Ppp1r3d Kpna3
Plk1 Nisch Srp19 Zfp961 Mitf Tmx2 4933407L21Rik Mrm1 Prmt7 Rnf217 Ccng2 Zbtb37 Fscn1 Polr2e Usp37 Marchf6 Itgb1bp1 Elp6 Clip1 Polr2k Lratd2 Rgs3 Slc35e2 Cchcr1 Dock3
Sp2 Arhgef12 Uggt2 2310057M21Rik Vkorc1l1 Sgtb Lactb2 Znrd2 Slc25a29 Lrch2 Katnip Trp53inp1 Nrp1 Klhl5 Ascc3 Pdxk Glg1 Stam2 Fkbp14 Sema6b Abcf3 Astl Uqcrb Abtb2 Serpinb5
Slc49a4 Mzt2 Ccdc14 Ep300 Ankef1 Dop1a Depp1 Gpr180 Nfix Ulk1 Per2 Casp9 Bcorl1 Ift140 Dyrk3 Hilpda Poldip3 Vamp4 Dctn6 Cndp2 Cdkn1a Hat1 Ccdc78 Tbc1d13 Phkb
Chek1 A630001G21Rik Atxn7l3 Bhlhe41 Slc12a4 Ascl4 Ercc6l2 Alkbh7 Gcat Snrnp40 Otulinl Suds3 Nudt16l1 Zscan2 Zfp568 Top3b Dapk1 Nrxn1 Ago1 Gabpa Rnf34 Igf2bp3 Grb14 Armc6 Ndufs2
Gnao1 Zdhhc13 Gm42957 Senp6 Zscan22 Bora Rbms2 Cep19 Arnt2 Rasgef1c Trim41 Adck5 Taf8 Zcchc2 Ptgfrn Brd1 Arid1b Rnf168 Ensa Pax5 Adck1 Zfp280d Disp2 Tpt1 Iqch
Aox1 Slc30a1 Sike1 Prex1 Dctpp1 Cnot7 Zc3h6 Cul7 Gnptg Mat2b Gga2 Cnot1 Ror2 Dpysl2 Eif4a2 Timm50 Trim35 Jmjd4 Pusl1 Tmem79 Sgk3 Engase H2ac7 Pik3r4 Rpa1
Ten1 Svip Susd6 Gcc2 Golgb1 Patl1 Bmper Polr1d Sema3c Pold1 Ube2e2 Katnal1 Zfp169 Tet1 Nckap5l Gmppa Zfp580 Zfp771 Ncoa6 Lrrc74b Asb16 Zfp395 Mtcl3 Cr1l Dsel
Fbxo10 Trappc8 Lrrc8b Vps29 En2 Rimkla Uba5 Pdpk1 Mllt3 Arpc2 Ttll13 Hist1h2ap Csdc2 Nxt2 Kdm4c Aldh9a1 Adcy9 Pcdhgc3 Tmed8 Slc35a1 Cyren Ints6 Prpf40a Lsamp Prdx3
Polr3k Pphln1 Zfp687 Scap Cfap53 Diaph1 Usp39 Fbxl13 Tle6 Fzr1 Gnai1 Synrg Crbn Rgs7bp Grid2 Rnasel Ctsa Gas2 Xndc1 Gla Pitx3 Slc35a4 Thoc2 Mrpl41 Mcc
Ube2n Sugt1 Zbtb44 Elk1 Asxl1 Mmp16 Pcdh11x Tor1a Luc7l2 Fbxl16 Bcas1 Tdrkh Rock2 Plxnb1 Cdc20 Rab36 Pawr Nav3 Lgmn Pds5b St7 Nsf Esco1 Obi1 Urb2
Usp49 Sesn2 Ift172 Mtfr1l Sez6l Ccz1 Afg2a Scamp1 Adrm1 Ssbp3 Mynn Slc6a9 Tomm40 Coro1c Zfp37 Bbc3 Noc4l Creb5 Cnpy2 Mapre2 Meaf6 Armh4 Zfp764l1 Peli3 Kxd1
Zdhhc12 Cnksr3 Ptges3 Prune1 Lrrc20 Gna12 Cdk11b Tmem70 Ciz1 Tmco1 Tm9sf1 Hnrnpl Syt9 Birc6 Sub1 Commd1 2610008E11Rik Slc39a1 Zdhhc14 Hc Rin2 Pclaf Mtrf1 Tor1aip2 1700064H15Rik
Hnrnph3 Mix23 Vhl Siah1b Plod2 Tsc22d1 Npcd Rab5a Zfp282 Tent4a Prpf38b Nucb2 Plxna3 Prdm4 Zdhhc3 Plpp5 Mrps26 Nfib Trmt1 Prkcb Fam98a Adamts1 Dcun1d4 Arhgef11 Rgs13
Pcdh18 Nmnat1 Zc3h7b Wdr3 Nudcd3 Os9 Rpf2 Gemin6 Rabgef1 Cenpo Lrriq3 Mylip Gpr179 Prickle4 Thra Umad1 Ythdf2 Gng2 Pmp22 Pdia6 Tmem163 Rpl22 Trmt2b Ttc14 Dus4l
Rit1 Hrh3 Ubap1 Tbcd Htra2 Hrh1 Tatdn1 Shcbp1 Dnaja3 Trib2 Prickle2 Arrdc3 Magi3 Dr1 Iffo1 Snai2 Ttc33 Eif3m Cda Gm5113 Scrn2 Gli3 Uqcc4 Stk38 Acad12
Ranbp1 Stk39 Sugct Zfp658 Cdca8 Lrp6 Ap3m1 Nploc4 Naa38 Slc25a10 Pjvk Limk2 Asap2 Armcx4 Ppp1r12b Pigo Fabp5 Il1rap Psapl1 Zfp592 Hspa8 Gm21985 Sec63 Atp6v1g2 Zmynd8
Acadvl Wars1 Esyt2 Timp2 Fnbp4 Taf5l Ran Adamts10 Sparcl1 Comt Cep290 Adamtsl2 Tpp2 H2az2 Eprs1 Pex19 Lrrc14 Vapa Cdc42se2 Zfp316 Pard6b Ccna2 Decr1 Ccdc38 Camk2b
Acap3 Tmem42 Brca2 Ncan Clcn6 Dab2ip Pomgnt1 Ube2a Tmc6 Eif1a Adhfe1 Whrn Efcab7 Tgif2 Esyt1 Dnpep Dyrk2 Ddit4 Fabp7 Mrfap1 Socs4 Cisd1 Ablim1 Zfp277 Trappc5
Slc35b3 Epdr1 Rps15a Il6 Herpud1 Zfp605 Nom1 Cbx2 Spred2 Bola3 Zc3h15 Lca5 Gps1 Icam5 Atp2c1 Gss Klf16 Nt5dc1 Gpc2 Arhgap35 Fbxl20 Gdpd1 Spata6l Ube2g2 Tll1
Itfg2 Nacc2 Zkscan17 Klf14 Tmed7 Fundc2 Eid1 Lrpprc Mogat1 Foxp2 Nars2 Rwdd4a Nf2 Hk2 Pde7a Bms1 Fam114a2 Snx7 Dhrs7 Mertk Rac1 Stk32c Trmt61a Eif4ebp1 Gm4491
Kansl1 Mtarc2 Brd9 Tpk1 Kmt5b Brat1 Adamtsl1 Cbx1 Snx27 Pola2 Stxbp6 Adgre5 Ipo11 Yipf6 Specc1l Actr3 Taf15 Dock5 Ell Cks1b Chmp7 Coq5 Sfxn2 Atg13 Cept1
Dennd2b Arpc5l Arhgef17 Zc3h3 Arfip2 Ctnnd1 Inava Ugcg Vps8 Pdxp Tmem161a Ppp1r1b Stt3a Ticrr Dhx16 Cstf1 Shc1 Ccdc47 Lrrc40 Pias4 Mmab Ppp2r3d Tut7 Gtf3c6 Llph
Terf1 Stard9 Rpl23 Klhl20 Septin9 Txnrd2 Cbx8 Smdt1 Rcl1 Cux1 Jade3 U2af1 Zfpl1 Bmp7 Cnot4 Nup210 Fryl Vma21 Rnf121 H2az1 Dnai1 Plp2 Usp14 Tmem9 Rreb1
R3hcc1 Slc22a5 Frmd4b Map2k2 Zfp2 Tcf4 Zkscan6 Tacc2 Mapk8ip1 Gm26920 Alg3 Gm21974 Ndufa9 Zfp273 Ulk2 Cfl2 Aldh5a1 Gypa Psmc2 Hlf B4galt7 Csnk1g2 Usp24 Cryba4 Sumf1
Osbpl2 Zbtb6 Pot1a Ghdc Cmklr1 Lrrc51 Shisa5 Tut1 2310061I04Rik Enoph1 P4hb Dnm3 Rpain Lsg1 Gadd45a Zfp62 Gm5475 Sox12 Zbtb16 Slc25a36 Ccdc50 Rnf227 Cdipt Apbb1 Myt1
Amph Tuba1a Cds2 Rtel1 Them4 Napb Ttc34 Ccdc6 Ankib1 Ikbip Pkn3 Nktr Agrn Coro1a Mad2l1 Fam3c Ebf1 Ranbp3 Ppp2r3c Tnpo3 Prorp Hhla1 Aplf Vldlr Spg7
Akt2 Actr10 Mief1 Gpalpp1 Taf4 Rer1 Tlk1 Abhd14b Pecr Ift46 Zfp800 Rybp Zbtb40 Rasl10b Api5 Fhad1 Sema6a Zfp40 Rab17 Hmgb1 Atxn3 Ywhaz Fbxl2 Ccdc117 Ralb
Hnrnpab Wfdc1 Ormdl2 Fam50a Csnk2a1 Ccnh Fam131b Notch3 Rfwd3 Tmem198 Slc39a10 Saraf Vcf2 Apbb3 4933424G06Rik Pnpla2 Gtf3c1 Chmp1a Get1 Tceal8 Psmg3 Hmgn1 Wiz Zfp446 Srsf3
Clcn2 Romo1 Smap1 Dpcd Arid4b Rbfa Stx16 Ssmem1 Snx1 Abhd14a Gm527 Mef2d Smarcad1 Klf10 Tmem219 Sra1 Spata7 St3gal2 St13 Elac2 Rsph3b Fbf1 Rars2 Ephb4 Mllt1
Zhx1 Arid3a Stim1 Rnf139 Rnpep Dhdds Htra3 Pde4d Rgmb Liph Ppp4c Znfx1 Abcg2 Ncor2 Ptch1 Arid5b Emid1 Gadd45b Cmc1 Rmnd5b Haus3 Pgap1 Gpr45 Fmr1 Gm42791
Zfp386 Adap1 Prdx4 Lypla1 Ppp1cc Tbck Rgp1 Tubb2b Efna4 Zcchc3 Slc38a2 Erich2 Acsl1 Cenpq Tmem39a 4921504E06Rik Cog5 Slc25a18 Cic Gm37988 Gmfg Morn1 Lrrc27 Syde2 Mfsd11
Spag4 Cdc45 Nucleolin Poglut2 Pgap3 Rrp1b Chd3 Surf1 Nup107 Gm42906 Eaf2 Togaram1 Sox4 Cmas Galt Akap1 Nr4a1 Calm2 Samd14 Vps51 Eml4 Tars1 Tle4 Nol6 Chchd1
Ncoa4 Arih1 Ckap5 Polr2g Pdcd2 Scd1 Peak1 Haghl Mdn1 Sdhb Coro7 Mlkl Trp53i13 Lama5 Tnfaip3 Izumo1r Ptbp1 Hmox2 Syt11 Zfp637 B9d2 Syncrip Tcf12 Nsrp1 Wac
Srebf1 Hspa13 Cuedc1 Kirrel1 Pacrg Unc80 Pcbp1 Phf5a Rsrc1 Pex1 Nek1 Mettl21a Sfxn1 Chpf Rnpepl1 Mapkapk2 Prkce Pfkfb2 Cdc16 Satb2 Kif21a Asb3 Max Elapor1 Cyb5r1
Zbtb9 Capza1 Gm3646 Tmem191 Zfp281 Farsa Ccdc62 Tmem9b Tecpr1 Fam162a Csrp1 Nln Zfp712 Dlx1 Taf11 Zbtb7b Ppm1g Atp6v1h Usp5 Ash1l Ankrd37 Mtif2 Stard3 Panx1 Mark4
Pisd Itgb8 Pias1 Rfc1 Ppdpf Bcl10 Tmem87b Calr3 Tbc1d7 Ube2z Tbc1d5 Tmem256 Ppp1r12a Rpsa Gm7008 Nop58 Rbpj Hmcn1 Slc25a11 Myo9a Slc25a1 Cdcp2 Alas1 Pcnx3 Odf2l
Tns1 Hid1 Hdgf Slc35h1 Gm20458 Tmem50b Macrod2 Ndufab1 Paxbp1 Zfp148 Wtap Atf1 Ilrun Evi5l Chchd6 Nxf1 Psip1 Dus3l Sema4g Slc38a7 Xrcc2 Dnph1 Nat10 Zfp414 Ddx23
